Organism: Sus scrofa
Source: miEAA, miRBase Seed family mature

microRNAs (1):
ssc-miR-99a-3p

microRNA set: AAGCUCG
